# protein-losing enteropathy

Organism: Homo sapiens
Source: Alliance of Genome Resources disease annotations
Evidence codes: IAGP association of genotype and phenotype

Pathological conditions in the INTESTINES that are characterized by the gastrointestinal loss of serum proteins, including SERUM ALBUMIN; IMMUNOGLOBULINS; and at times LYMPHOCYTES. Severe condition can result in HYPOGAMMAGLOBULINEMIA or LYMPHOPENIA. Protein-losing enteropathies are associated with a number of diseases including INTESTINAL LYMPHANGIECTASIS; WHIPPLE'S DISEASE; and NEOPLASMS of the SMALL INTESTINE.

Associated genes (1):
- CD55 (CD55 molecule (Cromer blood group)): implicated, IAGP

Identifier: DOID:10611
Synonyms: CD55-RELATED CONDITION; CHAPLE; COMPLEMENT HYPERACTIVATION, ANGIOPATHIC THROMBOSIS, AND PROTEIN-LOSING ENTEROPATHY; COMPLEMENT HYPERACTIVATION-ANGIOPATHIC THROMBOSIS-PROTEIN-LOSING ENTEROPATHY SYNDROME; Exudative Enteropathies; Exudative Enteropathy
Parent terms: is a intestinal disease
